Organism: Mus musculus
Source: Gene Ontology annotations
Aspect: molecular function
Evidence codes: IBA biological aspect of ancestor; IEA electronic annotation; IPI physical interaction; ISO sequence orthology; ISS sequence or structural similarity

Genes annotated directly (8):
- Agtr1a: enables, ISO; IEA
- Arrb2 (arrestin, beta 2): enables, IBA; ISO; IEA
- Cav2 (caveolin 2): enables, ISO; ISS PMID:15569306
- Dlg4 (discs large MAGUK scaffold protein 4): enables, ISS; ISO
- Gnas (GNAS complex locus): enables, IBA; ISO
- Ptger1: enables, IPI with Drd1 PMID:23842570
- Snx5 (sorting nexin 5): enables, ISO; IEA
- Vps35 (VPS35 retromer complex component): enables, IPI with Drd1 (occurs in midbrain) PMID:27460146; IEA; ISO

Genes annotated directly: enables, ISO (6):
Atp1a3, Drd3, Grk3, Nsf, Ppp1r1b, Ptpn11

GO term: D1 dopamine receptor binding
Binding to a D1 dopamine receptor.
Identifier: GO:0031748
Synonyms: D1A dopamine receptor binding
Parent terms: is a dopamine receptor binding
